Organism: Caenorhabditis elegans
Source: WormEnrichr library RNAi Phenotypes WormBase 2018
Set type: genes associated with a phenotype

Genes (246):
acs-1, act-1, act-2, act-3, act-4, act-5, air-2, apb-1, arf-1, arp-11, atad-3, atln-1, bir-1, cap-1, cars-1, ccf-1, ccm-3, cct-4, cct-5, cct-6, cdc-25.1, cdc-48.1, cdc-48.2, cdk-1, cdl-1,
cgh-1, chs-1, copb-2, copd-1, csn-6, ctps-1, cyb-3, cyk-4, dhc-1, ect-2, eef-1A.1, eef-1A.2, eif-2alpha, eif-2beta, emr-1, erfa-1, F21D5.7, F38A1.8, F49C12.12, fars-1, fasn-1, fdps-1, gck-1, hcp-3, hel-1,
his-11, his-12, his-13, his-15, his-16, his-18, his-19, his-20, his-21, his-22, his-25, his-26, his-27, his-28, his-29, his-30, his-31, his-32, his-33, his-34, his-38, his-4, his-40, his-42, his-43,
his-44, his-45, his-46, his-47, his-49, his-5, his-50, his-51, his-52, his-54, his-56, his-57, his-59, his-60, his-61, his-64, his-65, his-68, his-7, his-9, hmgr-1, hmgs-1, hrpr-1, hsp-1, ifet-1,
ify-1, ima-3, ints-4, inx-14, inx-8, inx-9, kin-19, klp-19, knl-2, lam-1, lem-2, let-70, lin-3, lin-41, lmn-1, lpin-1, mcm-6, mdt-15, mdt-17, mog-7, mpk-1, mup-2, ned-8, nekl-1, nmy-2,
noah-2, noca-1, npp-10, npp-12, npp-13, npp-20, npp-3, npp-7, orai-1, osgn-1, ostb-1, ostd-1, paa-1, pab-1, pars-1, pas-3, pas-4, pas-5, pas-6, pat-10, pat-3, pat-4, pbs-1, pbs-2, pbs-5,
pcf-11, pcn-1, pes-8, plc-1, plc-3, plrg-1, ptc-1, ptc-2, puf-11, puf-3, rab-1, rab-11.1, rab-11.2, ran-1, ran-2, ran-3, rbx-1, rei-2, rga-3, rho-1, rme-2, rnr-1, rnr-2, rpb-2, rpl-19,
rpl-24, rpl-4, rpl-6, rpl-8, rplp-0, rpn-1, rpn-2, rpn-3, rpn-6.1, rpn-7, rps-24, rps-5, rps-6, rpt-1, rpt-3, rpt-4, rpt-5, rrsr-1, sar-1, sec-16A.1, sec-23, sec-61.A, sftb-1, skp-1, sly-1,
smgl-1, snap-1, snr-1, snr-2, snr-4, snr-6, spcs-2, spcs-3, srpa-68, stt-3, syf-3, syx-4, szy-4, T07A9.14, T09B9.1, tads-1, tba-1, tba-2, tba-4, tbg-1, teg-4, tln-1, trcs-1, ttr-14, uaf-2,
uba-1, ubq-1, unc-32, unc-45, vha-1, vha-10, vha-11, vha-12, vha-13, vha-14, vha-16, vha-19, vha-2, vha-4, vha-8, vha-9, wee-1.3, Y51A2A.4, Y57E12AL.6, Y71G12B.5, ykt-6

Gene set: chromosome condensation variant WBPhenotype:0001361
